Organism: Homo sapiens
Source: Harmonizome dataset HMDB Metabolites of Enzymes
Set type: metabolite
Association: protein-metabolite associations by manual literature curation
Measurement: association by literature curation

Genes (26):
- APOC2 (apolipoprotein C2)
- CEL (carboxyl ester lipase)
- CES1 (carboxylesterase 1)
- DGAT1 (diacylglycerol O-acyltransferase 1)
- DGAT2 (diacylglycerol O-acyltransferase 2)
- GPAT3 (glycerol-3-phosphate acyltransferase 3)
- LIPC (lipase C, hepatic type)
- LIPE (lipase E, hormone sensitive type)
- LIPF (lipase F, gastric type)
- LIPG (lipase G, endothelial type)
- LPL (lipoprotein lipase)
- MGLL (monoglyceride lipase)
- MOGAT1 (monoacylglycerol O-acyltransferase 1)
- MOGAT2 (monoacylglycerol O-acyltransferase 2)
- MOGAT3 (monoacylglycerol O-acyltransferase 3)
- MTTP (microsomal triglyceride transfer protein)
- P4HB (prolyl 4-hydroxylase subunit beta)
- PLB1 (phospholipase B1)
- PLIN4 (perilipin 4)
- PNLIP (pancreatic lipase)
- PNLIPRP1 (pancreatic lipase related protein 1)
- PNLIPRP2 (pancreatic lipase related protein 2 (gene/pseudogene))
- PNLIPRP3 (pancreatic lipase related protein 3)
- PNPLA2 (patatin like domain 2, triacylglycerol lipase)
- PNPLA3 (patatin like domain 3, 1-acylglycerol-3-phosphate O-acyltransferase)
- PNPLA4 (patatin like domain 4, phospholipase and triacylglycerol lipase)

Gene list: TG(16:1(9Z)/14:0/18:1(11Z))[iso6]
Link: http://www.hmdb.ca/metabolites/HMDB10420
